Organism: Homo sapiens
Source: Rat Genome Database disease ontology annotations
Evidence codes: EXP inferred from experiment; IAGP association of genotype and phenotype; IEP expression pattern; ISO sequence orthology

Genes annotated directly (10):
- CCR5 (C-C motif chemokine receptor 5): IEP PMID:18008231
- DDIT3 (DNA damage inducible transcript 3): EXP from CTD PMID:20668000
- FGF2 (fibroblast growth factor 2): ISO PMID:21600881
- GSTM1 (glutathione S-transferase mu 1): susceptibility, IAGP PMID:23590899
- HIF1A (hypoxia inducible factor 1 subunit alpha): ISO PMID:12368217
- ITGB3 (integrin subunit beta 3): susceptibility, IAGP PMID:21813062
- MMP14 (matrix metallopeptidase 14): IEP PMID:12452868
- MMP2 (matrix metallopeptidase 2): IEP PMID:12452868
- MMP3 (matrix metallopeptidase 3): IEP PMID:15750195
- PPIF (peptidylprolyl isomerase F): EXP from CTD PMID:20668000

Further genes annotated to more specific terms (142):
ABO, ACO1, ADA, ADIPOQ, ADM, AGER, AGT, ALB, ANGPT1, ANGPT2, BAD, BCL2, BCL2L1, BMP4, CASP3, CAT, CBLIF, CCK, CCL5, CFTR, CLDN3, CLDN4, CNR1, COL18A1, CRP,
CXCL10, CXCL8, CYP2C19, EDN1, EFEMP1, EGF, EGFR, EGR1, EPO, ESR2, F11R, F13A1, FAS, FASLG, FGFR2, FOS, FOXO4, GAST, GHRL, GJA1, GNAQ, GSR, H19, HFE, HLA-DRB1,
HMOX1, HPGD, HRH3, HSPA1B, HSPD1, IAPP, ICAM1, IDUA, IGF1, IGF1R, IKBKG, IL10, IL13, IL15, IL17F, IL1B, IL23A, IL25, IL27, IL2RA, IL33, IL5, IL6, ITGAM, ITGB2,
KCNA1, KDR, LAMA3, LEP, LEPR, MAPK1, MAPK3, MASP2, MBL2, MC4R, MEFV, MIR17, MIR21, MIR210, MIR223, MIR29A, MMP13, MMP9, MUC5AC, MUC6, NGF, NLRP3, NOD2, NOS2, NOS3,
NOTCH1, NRG1, OXT, OXTR, PDGFA, PDGFRA, PEPD, PLA2G4A, PLAT, PLCB3, PSCA, PSMB9, PSMC5, PSTPIP1, PTGER1, PTGER2, PTGES, PTGS1, PTGS2, PTX3, SERPINF1, SETD5, SLC11A1, SLC11A2, SST,
STAT3, STAT4, STK11, TBX21, TEK, TFF1, TFRC, TGFB1, TIMP1, TJP1, TLR4, TNF, TRPV1, VDR, VEGFA, VGF, VPS13B

Disease: Ulcer
A lesion on the surface of the skin or a mucous surface, produced by the sloughing of inflammatory necrotic tissue.
Identifier: DOID:9005175
Synonyms: Ulcers
Parent terms: is a Pathologic Processes
Child terms with annotated genes: peptic ulcer disease (96); corneal ulcer (5); chronic ulcer of skin (47); Oral Ulcer (7); digital ulcer (2)
